Phenotype: mating response: abnormal
Species: Candida albicans SC5314
Database: Candida Genome Database phenotype annotations
Description: The interaction between organisms leading to mating.

Genes whose perturbation gives this phenotype (8):
- MFA1 (Mfa1p): null, homozygous diploid, classical genetics PMID:17209123
- SAP30 (aspartyl protease SAP30): null, homozygous diploid, classical genetics, mating-like response in the absence of exogenous pheromone or a mating partner PMID:19675652
- MTLA2 (Mtla2p): misexpression, homozygous diploid, classical genetics, expression in opaque MTLalpha homozygote WO-1 (but not in MTLa/alpha heterozygote or MTLa strain lac PMID:16087738
- CEK1 (mitogen-activated serine/threonine-protein kinase): null, homozygous diploid, classical genetics, reduced and delayed shmoo formation in opaque cells in response to alpha pheromone PMID:18162580
- TUP1 (chromatin-silencing transcriptional regulator): null, homozygous diploid, classical genetics, MTLalpha strain mated to MTLa tester, cells of smooth morphology are mating-defective, but fuzzy, frizzy, and wrinkled are mating-competen PMID:16313617
- KAR3 (Kar3p): null, homozygous diploid, classical genetics PMID:15686553
- CEK2 (Cek2p): null, homozygous diploid, classical genetics, reduced and delayed shmoo formation in opaque cells in response to alpha pheromone PMID:18162580
- MFALPHA (mating pheromone alpha): null, homozygous diploid, classical genetics, mutant MTLalpha cells do not mate, but mating of MTLa cells is unaffected PMID:14665468; null, homozygous diploid, classical genetics, mutant MTLalpha cells do not mate PMID:14585977
